Gene set: regulation of mitotic cell cycle, embryonic (GO:0009794)
Species: Drosophila melanogaster
Database: FlyEnrichr library GO Biological Process GeneRIF
Set type: genes linked to the term through PubMed papers that mention both

Genes (16):
- Antp (Antennapedia)
- en (engrailed)
- cort (cortex)
- hb (hunchback)
- CycA (Cyclin A)
- BigH1 (Histone H1 variant BigH1)
- rod (rough deal)
- Mps1 (Monopolar spindle 1)
- E2f1 (E2F transcription factor 1)
- mtrm (matrimony)
- polo (polo)
- cid (centromere identifier)
- pav (pavarotti)
- stg (string)
- hth (homothorax)
- Khc (Kinesin heavy chain)
